ZBTB40 (Homo sapiens): relations recorded in curated interaction databases

ZBTB40 interacts with A1BG (IntAct/BioGRID) [PMID 28514442, 33961781]; CDC37 (IntAct) [PMID 22939624]; ELF2 (IntAct/BioGRID) [PMID 35140242]; FBLN5 (BioGRID) [PMID 33961781]; FBXO38 (BioGRID) [PMID 30804394]; FHL1 (IntAct/BioGRID) [PMID 23414517]; FOXB1 (IntAct/BioGRID) [PMID 25609649]; FOXO1 (BioGRID) [PMID 36964488]; H2BC20P (IntAct/BioGRID) [PMID 30021884]; H3-3A (BioGRID) [PMID 36089195]; H3-3B (BioGRID) [PMID 36089195]; IER2 (IntAct/BioGRID) [PMID 26186194, 28514442, 33961781]; MYC (IntAct) [PMID 21150319]; NELL2 (IntAct/BioGRID) [PMID 28514442, 33961781]; NFATC1 (BioGRID) [PMID 27637333]; NFIX (IntAct/BioGRID) [PMID 35140242]; TEX19 (BioGRID) [PMID 33961781]; TRIM45 (BioGRID) [PMID 33961781]; VIRMA (BioGRID) [PMID 29507755]; ZNF576 (IntAct/BioGRID) [PMID 28514442, 33961781]; ZNF689 (BioGRID) [PMID 33961781].